Compound: 3-(4-Hydroxy-phenyl)-2,3-diphenyl-acrylonitrile
Species: Homo sapiens
Database: DSigDB
Evidence: Therapeutic Target Database

Inhibitor (7):
PRKCA, PRKCB, PRKCD, PRKCE, PRKCG, PRKCQ, PRKCZ
